negative regulation of dopamine secretion
Macaca mulatta, Gene Ontology annotations

Any process that stops, prevents, or reduces the frequency, rate or extent of the regulated release of dopamine.

Identifier: GO:0033602
Synonyms: down regulation of dopamine secretion; down-regulation of dopamine secretion; downregulation of dopamine secretion
Parent terms: is a regulation of dopamine secretion; is a negative regulation of catecholamine secretion
Regulates: negatively regulates dopamine secretion
Aspect: biological process
Evidence codes: IEA electronic annotation

Genes annotated directly (1):
- SYT11 (synaptotagmin 11): involved in, IEA
